# citrulline metabolic process

Organism: Homo sapiens
Source: Harmonizome dataset GO Biological Process Annotations 2015
Set type: biological process

The chemical reactions and pathways involving citrulline, N5-carbamoyl-L-ornithine, an alpha amino acid not found in proteins. (Gene Ontology, GO_0000052)

Genes (12):
ALDH18A1 ASS1 CPS1 DDAH1 DDAH2 HTT OTC PADI1 PADI2 PADI3 PADI4 PADI6

Link: http://amigo.geneontology.org/amigo/term/GO:0000052
